INO80 (chromatin-remodeling ATPase INO80)
Saccharomyces cerevisiae, TFLink, small- and large-scale evidence

Targets (10):
MHP1, TOG1, NSE1, SRB8, ROX3, GYP6, PUG1, PAT1, RPL32, ALD4
